gluconokinase activity
Homo sapiens, Gene Ontology annotations

Catalysis of the reaction: D-gluconate + ATP = 6-phospho-D-gluconate + ADP + 2 H+.

Identifier: GO:0046316
Parent terms: is a kinase activity; is a phosphotransferase activity, alcohol group as acceptor
Aspect: molecular function
Evidence codes: IBA biological aspect of ancestor; IDA direct assay; IEA electronic annotation

Genes annotated directly (1):
- IDNK (IDNK gluconokinase): enables, IDA PMID:24896608; IEA; IBA
